Disease: mitral valve prolapse
Species: Caenorhabditis elegans
Database: Alliance of Genome Resources disease annotations
Description: A mitral valve disease where one or both of the cusps of the mitral valve bulge or collapse backward in the left atrium during systole.
Identifier: DOID:988
Synonyms: Barlow's syndrome; Barlow syndrome; click murmur syndrome; click-murmur syndromes; floppy mitral valve; floppy mitral valves
Parent terms: is a mitral valve disease; is a Heart Valve Prolapse
Child terms with annotated genes: X-linked cardiac valvular dysplasia (1)
Evidence codes: IEA electronic annotation

Associated genes (9):
- acn-1 (Inactive angiotensin-converting enzyme-related protein): implicated via orthology, IEA based on ACE (Hsa)
- cdh-1 (Cadherin domain-containing protein): implicated via orthology, IEA based on DCHS1 (Hsa), Dchs1 (Mmu)
- fln-1 (Calponin-homology (CH) domain-containing protein;FiLamiN (actin binding protein) homolog): implicated via orthology, IEA based on FLNA (Hsa)
- fshr-1 (G-protein coupled receptors family 1 profile domain-containing protein): implicated via orthology, IEA based on TSHR (Hsa)
- mua-3 (Transmembrane cell adhesion receptor mua-3): implicated via orthology, IEA based on FBN1 (Hsa)
- srp-2 (Serpin domain-containing protein): implicated via orthology, IEA based on AGT (Hsa)
- srp-6 (Serpin domain-containing protein): implicated via orthology, IEA based on AGT (Hsa)
- srp-7 (Serpin domain-containing protein): implicated via orthology, IEA based on AGT (Hsa)
- srp-8 (Serpin domain-containing protein): implicated via orthology, IEA based on AGT (Hsa)
